# Synaptic adhesion-like molecules

Organism: Rattus norvegicus
Source: Reactome, Enrichment Map gene sets
Note: members projected from human orthologs

Genes (21):
Grin2a, Rtn3, Gria1, Ptprs, Ptprd, Gria4, Dlg4, Grin2c, Flot2, Lrfn4, Dlg1, Grin2b, Grin1, Grin2d, Lrfn1, Lrfn2, Flot1, Lrfn3, Gria3, Dlg3, Ptprf

Identifier: R-RNO-8849932.1
